Organism: Homo sapiens
Source: Harmonizome dataset GWASdb SNP-Phenotype Associations
Set type: phenotype
Association: gene-phenotype associations by manual GWAS curation
Measurement: genetic association by data aggregation from genome-wide association and other genetic association studies

Genes (1637):
LIPA, ICAM1, CETP, CDKN2B-AS1, ICAM5, HPR, APOC1, ABO, LDLR, ABCG8, APOE, S1PR2, MRPL4, PCSK9, CFH, KCNQ1, AGXT2, DDAH1, ALDH2, TCF7L2, PPM1E, PLPP3, ZC3HC1, PHACTR1, ATXN2,
LIPC, SH2B3, LPA, ICAM3, PSMA4, PLA2G3, CDKAL1, NT5C2, PDE4A, CELSR2, HECTD4, RNF43, DNAJC21, PIGQ, NVL, ZC3H3, COL4A2, ADAMTS7, BRAP, TCF21, DNAJC6, SERPINE1, LRPAP1, CSK, BTN2A1,
CNNM2, RAD50, LPL, UBE2Z, PSMB4, JPH3, APOB, CUL9, OSGIN1, VOPP1, CCT2, NCOR2, HMGCR, HHIPL1, MRAS, SORCS2, TRDMT1, CHRNA3, TRAPPC9, SMARCA4, GLT1D1, TOMM40, ERGIC1, MIA3, SMG6,
WDR12, COL13A1, LARGE2, RAVER1, TCF25, NAA25, CST2, CXCL12, LTBP2, PTPRN2, BRIX1, MYL2, FTO, CPLX2, IVD, ABCA1, UHRF1, UBE2Q2P1, TPTE2, LZTR1, TAF4, ANKS1A, CDH13, TSPAN9, DIDO1,
RELA, SPTBN4, RAD1, CDC37, ALDH1L1, SBF1, NUTF2, IGF2BP2, STK32B, ITPK1, ABCG2, NUP210, PTPRD, TSBP1, TRIM65, FUT7, ACSS1, ARVCF, CNTNAP2, TFF1, EMC8, TTC23L, MARCHF10, GCKR, TRIM37,
FHIT, DLG2, IRF5, GALNT2, ULK4, ZFHX3, CLEC16A, MCCC2, IL33R, JAZF1, ILF3, EIF2AK1, KCNMA1, PITRM1, ADTRP, MTHFR, ARHGAP24, GRID2, SMOC2, SPTBN5, FADS2, PML, UGGT2, ROBO1, FADS1,
ITPKC, ADCY8, PNPLA3, SEMA5A, ABCC1, SMG8, ADAMTS9-AS2, ST6GALNAC3, LAMA3, ITPR3, LINC00240, MPO, GPSM3, IRF8, JCAD, BLK, ZNF204P, OSBPL10, WNK2, SLC17A4, ATP2B1, CP, ADAM17, TTC7A, TRIM47,
ERBB4, ZPR1, CUX2, PAPPA2, PRDM16, THSD4, ACAD10, KCNJ11, PCSK5, ZNF536, FCGR2A, ATP8B1, SLCO3A1, PEBP4, FBN2, SLC7A8, ASAP2, KCTD10, CYP17A1, PCNX2, PRKAB1, CARMIL1, SOX5, LY6G6F, BMAL1,
SLC25A45, FRRS1L, LRCH1, ANO3, ASIC2, GLIS1, AKAP13, IL1RAP, MAPKAP1, SRRM4, SNX29, ABCG5, TTC39B, ZSCAN31, ERC2, SYDE2, ADGRB3, PTPN11, BTN3A3, LOC285692, SGCZ, HS3ST2, C2, CAMTA1, EPB41L4B,
SKIC2, MSRA, MTHFD1, DAB1, BCL10, SVEP1, KIF12, FNDC3B, ATXN1, HNF4A, PPARD, KIF26B, HCG18, CASC15, ZNF165, CABCOCO1, LPAL2, THADA, SLC22A3, ARL15, NCAM1, SCAND3, HCN4, TMEM71, BIN1,
ACO1, TYK2, SORBS2, TNR, SLCO1B1, PLEKHA7, FOXP1, GRIN2A, SGK1, SLC12A9, LOC554223, NFATC1, OAS3, CCDC63, TRIP6, NAV2, TTC41P, HLA-F-AS1, POLR3B, ARNT2, BCAN, RBFOX1, FOXN3, FSTL4, GRM7,
TP73, NPAS3, PCIF1, SLC24A5, CTNNA3, PTGDR, TRAFD1, CDH4, CNTN4, TMEM26, BUD13, MACROD2, DNAH11, MCC, MYO6, ROBO2, WBP2, HCG9, GPR160, PREX1, ADAMTSL1, TRPM1, CPNE4, LINGO2, NOTCH4,
PLCD3, CACNB2, WFS1, LOC157273, CNTN1, CSMD3, IP6K3, DCC, MPPED2, ABL1, DNMT3B, CLMN, KCNN2, SUGP1, ARHGAP44, PLCG2, PSKH1, SEMA3D, MEGF11, PHACTR2, NDST1, BCAS1, DPEP3, CENPU, MTHFD1L,
BCAP29, IGSF21, GALM, GPN1, PROCR, ADARB2, PIEZO1, ABI3BP, MAD1L1, NOTCH2, SIRPB2, NR1H3, C1orf52, IFT172, MARCHF1, GLIS3, RGS12, RBMS3, PDE8A, SLC17A3, COL11A2, ZNF512, SEPTIN9, CFAP77, CDKN2B,
MTHFS, SRRT, ACKR1, LHFPL3, WWOX, PRDM15, DPEP2, BTN2A2, SLC35F5, MECOM, SLC30A8, SPAG16, ATL1, SPATA31H1, PPARG, CA10, ZNF664-FAM101A, ZNF664, KLHL29, SCN2A, UNC5C, TRIO, FMNL2, PHACTR3, PTGFR, LOC646626,
ALOX5, MBP, SIRPA, EPB41L2, CR1L, SMAD3, LOC339975, HJV, ASB18, AR, KCNIP4, APOA5, TMEM132D, HDAC4, HLA-DOA, ARL6IP6, PATJ, GTF3C2, COL14A1, TECRL, SLC22A1, ATP5MF, ZSCAN25, BUD31, SORCS3,
SLC5A4, NXPE1, KIAA0319, CEP162, NFATC2, DIAPH3, ASTN2, PLXNA4, PHF20L1, VWF, MED30, MIAT, DNAJC5B, HNF1A, DOCK9, HLA-DRA, FILIP1L, PLXNA2, NLRC5, FLT1, RNF130, SPSB4, C1GALT1, PDCD11, ITIH3,
LDLRAD3, ABHD2, IL6R, MUCL3, COL24A1, LDB2, FNDC1, AGAP1, RPH3A, TMEM163, GALNT7, MRAP2, CHRDL1, DNM2, NALF1, LOC100131289, SGCD, GCOM1, NAALADL2, PECAM1, CISD2, WDR36, HAVCR2, NIBAN2, TRIM31,
SNAPC4, CADPS, TG, FAM107B, DNM3, NUDT14, NAA40, MCTP2, SPEF2, PAPSS1, GSR, EEF1DP3, TMPRSS4, PPP1R10, CIMAP2, PKD1L2, NBEAL1, FMN2, RNF103-CHMP3, BTD, PELI1, SLC39A13, A2ML1, PDGFRL, CDKN2A,
BCAT1, CLEC3A, SUSD1, ZNF655, PTCD1, GXYLT2, CRPPA, TFCP2, DLC1, ATP9A, ST8SIA3, SLC10A7, TMEM233, TANC2, FBF1, ZNF717, MLIP, SULF2, ARL3, CD40, SEZ6L, ZCCHC24, TNXB, TRAPPC11, ARHGAP25,
PDGFD, LITAF, ZNF101, BLOC1S5-TXNDC5, NUP50, SYCP2L, PRKCA, CELA2A, AFG2A, OLFM4, LRP2, ACSL3, RYR2, LTA, H2BC5, TYR, SOCS6, LRRC28, OFCC1, ZNF264, CASK, RIMS2, KCNK3, SERPINI1, ARMH3,
GALNT13, KCNK13, LAMC2, TNIK, HAL, APOC1P1, PNPLA1, TNRC6B, CYP1B1-AS1, MRPL38, FAM13A, OPTC, CASD1, DNM1, YWHAQ, AFF3, TMEM181, CACNA2D4, TMPRSS15, MYO16, NUCKS1, C10orf90, PMF1, DOCK6, ST3GAL4,
CASZ1, OPRM1, SPATA7, ALDH5A1, RBM47, UNC13D, CNGB3, DOCK4, NCK2, NNT, TMEFF2, POTEA, SLC28A3, NECTIN2, PTPN13, COBLL1, LRP6, ZFPM2, CACNA2D1, FNDC4, NUMB, COL25A1, DTNB, CSMD1, CNTNAP5,
WDR33, LPAR3, COL26A1, BHMT, HLA-DQB2, SPTLC1, TLL1, VIL1, DELEC1, RAB4B, PRIM2, SMC5, RAPGEF1, PTPRT, LRRC55, RAI14, GPC6, HIGD1C, FN1, PLD5, SEMA6D, LRP1B, UTP20, FURIN, BTBD1,
LOC285627, EPHA6, MCOLN2, SUFU, FUT9, ZFP14, ARFGEF3, MCF2L, AKAP6, SUCLG1, LUZP2, PDE1C, LOC100130301, SNTG2, CAPS2, EDC4, DOCK7, PYGB, MSI2, EPC1, CDH9, SLC1A1, KCNQ3, UMODL1, BLTP2,
CCDC3, SLC18A1, CYP4F2, LRP5, HLA-DOB, SLC4A1AP, IAH1, PRMT8, RASGRP4, CTNNA2, TPTE2P1, PROCA1, SNRPA, PUM3, ZNF366, SHC4, LOC100287329, IGSF5, NRG1, ATXN3, PLEKHO2, TFPI, SF3A1, PPM1L, PXDNL,
SLC5A9, MAGI1, SPRR2B, KLHL3, BAG6, DDX60L, BTLA, FGD5, CLCN3, STYK1, NIN, CENPQ, EMID1, EBF2, LINC00474, SPG7, ENTREP2, EYA4, STAB2, ZNF783, GRM4, ABCB5, ACOX1, IQCK, MYRF,
HOTTIP, RPA3, TTC9, BCAS4, TSG1, NLRP9, GABRA1, UBE4B, ANTXR1, RGS13, DDX56, ITIH1, PSMD14, ARSB, PRKG1, ABLIM2, MLXIPL, GRM3, BABAM2, EIF2B4, PPM1G, AKT3, LGI2, SNX18, PROKR2,
PREP, ZNF513, DCPS, KIF16B, CALHM1, NRBP1, SNX17, AMZ2P1, LHFPL6, EPHB1, GRIA4, FBXL7, PSORS1C1, SLC39A8, TPRG1, PARVG, IBTK, OR5V1, LOC400499, VGLL4, REST, ACTR1A, GPRC5B, CEP128, PLPP4,
IGF1, DNAJC13, PPT2, CDK17, MEF2A, DGCR2, RASSF3, TMEM258, HADHA, PLXDC2, PHLDB2, CHDH, STYXL2, MKLN1, FAM114A1, PZP, CARINH, TRMT9B, FANK1, ZBBX, MCF2L2, ROR2, ACTN1, HLA-DQA2, HHAT,
GPR158, ALK, RBP2, KAT2B, LINC01600, DDX20, ANO6, TOP1, KAZN, RBBP4, SYN3, TRIB2, SLC26A9, SH3BP4, ELOVL5, NRXN3, UQCC2, SLC68A1, PPP1R36, LSAMP, GAD2, DCHS1, ZC3H11D, MTBP, NUMBL,
IL16, SACK1B, OTOG, MICA, IGF1R, EGFEM1P, BACH2, ASB2, SORCS1, RIMS1, GABRG3, ZMAT4, LGR5, ZNF423, SETD5, CHL1, GUCY2D, SLC6A5, COL23A1, SORBS1, FEN1, LRRC49, STOML3, SIK2, SETBP1,
LEPROTL1, PTN, HOMER1, RALYL, UNC5B, FOXP2, C6orf47, TENM2, MYEF2, PRKN, CTR9, SLC9A9, KCNQ5, ANKRD36B, SCHIP1, BCL2L2, LOC284395, RELN, ZNF334, RAX, DTNA, KCTD16, IL4R, XPNPEP1, PTPRG,
ANK1, GDNF, MMS22L, HNF4G, ST3GAL3, RDH16, TPCN2, BBX, C4orf33, MTMR2, UBA2, SLC22A23, LOC100507424, GABRR1, NRDE2, TTC1, SULF1, TTC27, ATP10D, JPH2, MMUT, RBM20, EGLN2, SLC38A4, NYAP2,
CNTN3, KHDC1L, KDM4B, NUP93, CALD1, SHROOM3, TRIM9, PDK4, CLNK, MYRIP, LOC100506289, RGS7, ZBTB16, BARD1, SPMAP2L, TRIM27, CADM1, TFEB, DEF6, PPP2R2C, MINDY4, ST8SIA1, LY86, AURKC, GABBR2,
HS6ST3, TEAD3, ILDR2, FAM187B, ARHGEF4, GALNTL6, MAP4K3, HEG1, C9orf72, DMGDH, NAV3, HCG27, KIAA0825, CMBL, DLK1, PLEKHG1, PLXDC1, LOC100507291, ARHGAP20, CLASP1, NLRP11, KIRREL3, CDSN, PDE9A, SPATA17,
MATN2, AMPD3, DGKI, SLC2A14, PARVA, CLVS2, ACOT11, CD59, KIZ, GAB1, DHX57, GRID1, LRRC74A, TAP1, ARPP21, SCD5, ERAP1, FYN, VANGL1, SOSTDC1, GEMIN6, MAP3K1, SPRR2D, HEPACAM2, CELF2,
TPTE2P6, INKA2, LRRC20, APBB2, CACNA1I, PDGFRA, OXTR, HCG23, KPNA5, ADGRG5, TOR1A, DNER, BMPER, SPRR1B, ITPR2, BLNK, SMYD4, TBL2, GNG12, SLC25A44, THAP10, PIGN, DLGAP1, PNKD, LINC00578,
UBA6, ALDH1A2, HGSNAT, C1orf21, CDH6, PPP1R18, HNRNPA3, TBC1D8, NRXN2, HLCS, MSH5, ATP8B4, PACRG, TBXAS1, PLB1, PTPRE, ICA1L, UBE2K, PRICKLE2, CNRIP1, PDE11A, SRGAP3, GNA13, TULP1, PTPN4,
ABCC9, MAPK9, LRRC43, SAMM50, ADGRD1, STAU2, BAZ1B, SP140, LMO1, RALGPS1, CCDC60, TMEM169, DOCK2, HEATR5B, IGFBP7, SGCG, BCL2L11, STK35, PSMD11, KCNK2, NCOA2, COL5A3, PDE10A, ADGRV1, PCCA,
GPAT4, SUGCT, ZNF217, CCT5, ASRGL1, THRB, SERINC5, PRICKLE1, XRCC5, USP6NL, GMDS, LDAF1, DOK6, GPC5, CCDC6, ADAM28, DIRAS2, CORIN, MB, L3MBTL4, CDH11, ANK3, TMEM165, PAK5, DENND1B,
CALCRL, UST, TNNT2, PPM1H, C5orf34, FLOT1, KIRREL1, GRAP2, LINC01630, DENND1A, VWC2L, PIGR, ARHGAP42, BMPR1B, FSTL5, MRTFA, MED27, HOOK3, DDX55, PPP1R13B, MBL2, CARM1, FHOD3, HDAC9, EBF1,
TUBD1, STC1, PRR5L, CHSY3, SCGN, PARVB, LOC100505938, PTPRZ1, TM4SF4, MTCH2, TANC1, FAM241B, LOC100507462, ATE1, DHX32, C19orf38, OAS2, ZNF385B, PHGDH, FOXK1, STK33, IGF2, LOC100507195, PLA2G4C, PCGF6,
LINC00470, ST6GAL2, SLIT1, TIMELESS, PKNOX1, ART1, LINC00507, MAGI2, IFI27L1, ST8SIA4, VPS50, SLC25A37, ZBP1, CCDC68, CREB3L2, LOC100131347, ABCA4, AGXT, SMOC1, LRMDA, CDH2, JAKMIP2, EPDR1, TNFAIP6, LINC00343,
HUNK, TMC1, FAM184A, FBXO40, TOR1B, CTNNAL1, THAP2, NELL1, DCUN1D2, ATF6B, METTL15, SFMBT1, DYNLT5, GADL1, COLGALT2, KLHDC7A, GBE1, TMEM245, E2F1, SH3PXD2A, GRM8, CARD10, TMOD1, LARP6, LRRTM4,
SRSF7, CARF, FGD6, BNC1, SPEG, HACD4, RBM18, WDR49, SH2D4A, DOCK1, ANLN, CMAHP, CNTN6, FAM149A, CAMK1D, ARHGAP6, CLEC4A, ELP1, NCOA5, KDM1B, SMYD3, AK9, UBASH3A, MIOS, PCGEM1,
PHRF1, FARP2, KLC1, DRD2, CORO7, RPA1, EFEMP1, MAB21L4, LOC100288974, TCTN3, AKNA, MEIS2, TEX36, CBFA2T2, WASF3, KCNN3, TMEM8B, CMIP, C8orf34, DCAF5, LCT, ZNF580, CWC27, RHBDD1, LAMP1,
ALDH9A1, PIK3R6, COL1A2, MEOX2, FGFR1, BFSP1, SLC6A6, AUTS2, KLHDC10, CELSR1, CABS1, EIPR1, POU4F3, SYT14, GARNL3, EPB41L4A, GYPA, DSCAML1, LOC100129636, CASP9, IL33, HCG26, GPLD1, CMC1, XRN2,
EVA1C, HAND2-AS1, LINC00558, TRIM40, PDIA3, DPP4, STAT5B, BID, KLHL8, TP53BP1, SORL1, MCTP1, ADARB1, STX8, TUSC3, DDX39B, ABRACL, NFKBIL1, TMPRSS6, BRINP3, DHRS12, RSRP1, SDC2, AKR1C8, TRPM3,
DCST1, GPHN, ERN1, PGBD1, SUPT3H, GNAL, NOS3, NQO1, AFF1, PLEKHM3, ADAMTSL3, PIP4K2A, TIMP2, EDNRA, CACNA1C, PDE6C, LRRK2, PSMB9, EYS, CPNE5, MICAL2, WDFY2, ZNF311, ESR1, TM6SF1,
FLNB, PRKCE, CEP112, MAGI3, CCDC186, HFE, RFX2, NRG4, ANKRD42, MMP20, TGFB3, SEMA3A, PCSK2, MIR99AHG, INS-IGF2, SLC8A3, MYO1D, PVT1, SACK1F, LOC643339, SMPD1, ADAMTS3, CATSPER2, WDR76, TGM7,
GLI3, MEF2C, PLAUR, WDR7, LOC645177, RAD54L, PPP2R5C, DHX16, METTL16, P2RY6, CHST3, AGBL1, SUSD5, NRM, PKHD1L1, LAMA2, COMMD1, METTL24, RBMS1, PAX5, RAP1GAP, MPZ, LCMT2, HDGFL3, ACBD3,
HLA-DMB, AQP10, FAM124B, STIM1, CDH8, WRN, PSMB8, CISD1, NOX4, GRK5, UCP1, ABCC13, DOCK5, TF, ZDHHC23, PSMF1, ALPK1, ECSIT, UTS2B, SLIT3, PCMTD1, ITGB1BP1, MON2, ZSCAN29, POLR1H,
MUC22, LDLRAD4, ANKRD6, RSPH1, KPNA7, POU6F2, ZMYND11, POLG, RASL10B, LNX2, UBD, TTLL6, LPCAT1, SEC11C, NUAK1, PDK1, TAFA2, CYP4F11, STOX2, EHMT2, ACOXL, ZDHHC14, GUCY1A2, C5, COL22A1,
HECW2, JARID2, LMOD1, TESMIN, DHX37, INSC, PARM1, POLR1HASP, PRKCQ, ADORA2B, OSTF1, LOXHD1, MACF1, USP44, FMN1, HMGXB4, KSR2, CUX1, ADAM19, CD163, PBX1, LOC100506851, MDGA2, TOP3B, AKR1C3,
HMGCLL1, SH2D5, LINC02393, MAML2, TMEM232, LUZP1, PAPLN, RING1, DEMA1, RIPOR2, CC2D2A, TH, PCAT4, JHY, CFB, CCDC170, CASQ2, ARSG, PEX13, CYP4F12, CDH23, DYM, ADGRL4, PCYOX1, DAAM1,
KRT80, NHERF1, CSF2RB, NTRK2, NR1I2, TEAD4, ITGA9, PTPRS, CALCR, FER, NAT1, MYT1L, EIF4E3, PLEKHA3, IL40, DPYD, GRIP1, XRCC1, RNF123, HNF1B, KDR, LOC400794, HMCN2, SEC22B, CALN1,
HAPLN1, TRIM32, USP10, CD276, NR3C2, NTRK3, VSTM4, LLGL2, MINDY2, TBC1D9, TTC28-AS1, RORB, ENPP4, RAB20, DAW1, PLOD1, GABRP, VPS4B, EIF4G3, LARGE1, EVC2, ANGPTL4, PPFIA2, FKBP5, LOC284294,
GJB2, TTC19, TSC22D1, BTBD9, SH3RF2, HMGA2, P3H2, ACOT12, PDE4D, SLC13A1, TMEM213, PCDH7, IL5RA, RHOT2, SLC25A21, TAFA5, SDK1, KRT4, LRRC8D, XIRP2, SELP, COBL, KLF7, NR2C1, KIF2B,
NLGN1, KCNV1, TRIM10, MAP3K14, LRBA, CNIH3, ZNF784, CTNND2, SYNPR, SH3GL3, F13A1, GTF2A1L, NOS1AP, LHFPL2, LOC728755, GAL, HLF, SULT1B1, RCSD1, ROR1, NDUFA10, CMTR1, ATP2B2, HSP90AA6P, CELF3,
ATP6V0D1, SYNPO2, TRIM39, CPT2, ZNF182, PLEKHD1, COL6A6, SLC2A8, LOC283038, GAS7, CLIP1, ANKS1B, IPMK, FOXO3, TPGS1, ABCG1, SHPK, ADD1, MTUS1, MYO18B, LRRC4C, CERS6, ADAMTS6, COL4A1, NRIP1,
PSD3, HPCAL4, INAVA, WHR1, PDE3A, DHCR7, LRRC27, ILDR1, HSD17B12, GPX5, ADK, CRB1, PTPRM, CYP19A1, CACNG2, TAB2, GLDC, CUBN, VAMP8, SNRPN, PCDHB7, EXT1, CRADD, MAPKAPK3, CASR,
USP24, KNTC1, NRSN1, ESR2, ABCB11, ZSWIM6, PRELID2, EFR3A, TSPAN5, UBA3, LEMD1, MTUS2, OSBPL6, PDGFC, BCAR3, ST8SIA2, CRACR2A, SNAPC3, LOC339862, ENPP5, TMEM238, RNF182, SERGEF, SFTA2, SLC31A1,
TADA2A, HSD17B14, ZCWPW2, NEBL, NRXN1, FGGY, RBPMS, FGF7, SLC4A2, MYH11, TBC1D4, ZDHHC7, LGALS3BP, PRR5, LYRM4, MFAP2, HRH2, KCNB2, ZNF83, OR56A4, ARHGAP8, NCS1, LOC100505921, ATP8A1, LGI1,
SERPINF1, PCCB, KIF6, NLRP1, OPCML, IGF2R, TOX, RORA, C6orf15, TMEM132C, TBC1D22A, KCNK17, SPTB, SLC6A1, QTGAL, MYOF, FLJ45872, TDRD1, EDNRB, ASPH, SLC44A4, GRIA1, MTMR9LP, PRPSAP1, ATP6V0D2,
LOC646762, RBM7, NFIA, NCALD, MTURN, VCL, OTOP1, DOP1B, SLC35F3, CNTN5, PRKCB

Gene set: abnormalities of the peripheral arteries
Link: http://jjwanglab.org/gwasdb/gwasdb2/gwasdb2/go_trait/HP:0005114
